# CTCF_brain_mm9_1 (part 2 of 2)

Organism: Mus musculus (genes given as human orthologs)
Source: Harmonizome dataset ENCODE Transcription Factor Binding Site Profiles
Set type: transcription factor binding site profile
Association: gene-transcription factor binding site profile associations by binding of transcription factor near transcription start site of gene in cell line
Measurement: transcription factor DNA-binding by ChIP-seq

Genes, continued:
METTL24 HAUS3 DIP2C PCCB PPP1R42 PSMC4 DEF8 FNDC3B ZBTB41 MRPS35 MEMO1 FAM219B ZIC1 VEZT KYAT3 TGFB1I1 CREBBP SEC14L5 SLC30A1 GDPD2 IFFO1 UBE2C MAF LAMA1 PKM
CHRNG EP300 DHX15 MYD88 DCAF15 FAABTP TET3 APC TOP1MT RSF1 BOK SEMA5A USP13 TENT5A TRIM59 FAM114A1 ABCB8 ADRA1B CSNK1G2 SOX10 SEMA4C CKAP4 GSX2 ATG16L2 OPA3
DHFR KIF14 EIF2AK4 GJD3 KIAA1191 CCDC92 TRPC4 NMT1 FBXL13 LRP2 PIGA BRSK2 GMPR IL17RD SOCS5 GAK NRP1 ATP2C2 FOXA2 NOTUM SAT1 MRI1 SRSF7 INTS11 TENM4
P4HTM ACAA2 CYFIP2 PDE8A TTLL12 SERF1A INA DHX57 BMS1 KCTD1 LRMDA RALA INTS10 CALCB KHDC4 TEAD3 ANKRD2 KCNB1 DAG1 ZNF503 TTC9B ADA SPECC1L MNT SCMH1
TSHZ3 FMNL3 FYN ZNF175 LPP STRA8 TBX2 CCHCR1 ALDH1A2 CTSL MTMR9 CEP70 AAK1 NR6A1 HOXC5 SHISAL2A CD63 LGI2 FAM120A TNK2 KLF6 CIC RPL4 TCERG1L PRPF39
ATP5F1D SRSF2 LAMA4 SLC17A5 ENTPD6 GNAL ZNF334 UTF1 FBXO3 CDH23 ATAD2B CEP350 ANKRD11 RBPMS TMX2 ARF4 COG2 CHD1L FGFR2 ALS2 SFN MTSS1 SPPL2B MIR34B MLLT6
CHD9 MPC2 FAM43A CDK14 RBM28 MAPKAPK5 HHIP TMEM70 UFSP1 KIRREL2 CREBL2 PAWR KDR SCARA5 SCAF11 ZC3H3 ZCCHC24 IRS2 P4HA1 AQR DYNLT5 ODR4 SPAG8 ADRA1A CLDN3
PNPLA3 UQCRB ZMYM5 NALF1 LIMS2 CREB3 MIR499A COL15A1 OLIG2 ZCWPW1 CCDC142 BLOC1S5 DHRS2 SNORA65 ZFR FGF7 CCR10 FIBP ZNF664 TSPAN1 MTA2 HTRA3 GGCT COXFA4L3 MIR1247
HS3ST2 BRD10 ACTR1A TMEM247 MKNK1 CAMTA1 NOP9 SLC39A9 SOX9 NCAM2 EFR3A TANGO2 PPM1F PRXL2C FUCA1 ATP6V0E2 NEK5 GNG3 TTC7B SOCS1 TMEM250 RHPN1 ODF2 NDUFB10 STUM
TMEM126A DOP1B PDZD7 ERCC1 HTRA1 DACT2 GLYR1 HS3ST5 ADRA2B UBE2E1 PFDN4 CHD3 PIGL NOL12 RHOBTB3 KCNH4 USP9X CDX1 POLR3A RPS20 SPRYD7 NPHP1 COL12A1 AGAP1 HIGD1A
SRD5A3 ARHGAP42 PRR5 ELMOD1 CTNNA1 STX4 CEBPG SDF4 THBD GRINA PLEC HRK TMEM44 PCDHGB1 BTNL10P RNU11 PITPNC1 PRDM6 ACHE ETS2 MYL4 DTWD2 PSMD12 EXT2 PGAP2
RRP7A NECTIN3 TPGS2 PIGV TTBK2 AKAP10 SHCBP1L MAPK14 SLC12A7 CDR2L HPS4 IDH1 OPCML CEP164 RFC5 SNCG ZNF25 XPR1 TMCO4 LAMA5 NPDC1 ETV5 PLEKHA2 LEMD3 KLHL12
GRIN3A BIVM TMEM150A LRP5 ZBTB10 GDAP1 CEBPA MYL6B PSMG3 BARHL1 CASKIN2 NEK4 MARCKSL1 HAUS4 MMP15 EEF1AKMT2 PTPRN NPFF SRRM4 ASB1 SEMA7A LRATD2 ALCAM KCNT1 ATP6V1G2
TGIF1 HTR7 PLXNC1 CMTM5 CCDC124 WIPF2 DACT3 MTCL1 FBXL16 USP51 FLII POU5F2 CENPS SPOCK2 NLE1 PCP4 TTPAL DDX6 CNTLN SNORD110 MIR2861 MBLAC2 GALR3 NMUR1 ADNP
MAP1A INTS1 KXD1 HIBADH SLC35D3 RASGRP2 NEFH DHRS9 GLA RBM3 AP2A1 ST8SIA1 SMIM14 FEM1A GASK1B DTD1 CNPY1 USP20 ADRA1D MTHFD2 SALL4 WBP4 S1PR2 MEIS3 RGMB
IGFBP7 FGD6 CARD9 UBE2E2 SRSF12 CALB2 TUBB2B RND1 ST6GALNAC6 RPL7A JAZF1 LIMD1 BCL6B MC5R CCNL1 SAMD5 ZNF703 H4C14 EI24 GDF7 ALDH5A1 SEZ6 TTC33 ST7L CDH6
ARHGDIA SLC37A2 MEI4 TPBGL ADK CMTM6 CHMP7 WDFY2 GIT1 NUS1 SCN3A COG5 UGGT2 ZNF280B TPRN PKNOX2 NEURL1B MRPL20 AADAT NUPR2 CXXC1 CRHBP AEBP2 RELT MIR26B
ACOT11 NSMF TSSK3 STRA13 APBB2 FIMP1 MICU3 LETM1 KCNJ11 LRRC1 ERBIN TRPM3 FAM168A CCDC97 KIF5A PLOD1 SARAF MORF4L1 EFCAB14 PPIF RDH11 PANK1 SLC26A6 SLC23A1 NEFM
POLR3E TBC1D7 RBP7 GRPEL2 PPM1B PLA2R1 NPTXR C14orf180 TRAPPC3L SMAD7 BEND3 RBIS PCDH8 NAB2 ASB18 MAPK3 PARL CCNC NPTX1 S1PR4 VLDLR JAK2 RFC3 FAM78B RRH
KIT KCNF1 SMCHD1 TJP3 LPL ZFYVE28 PEAK1 IRF2BPL LACTB2 ELAPOR2 RBAK TIMM50 PPARGC1B AMACR ANGPTL2 GIN1 ARL2BP SLC44A5 ETV6 TGM2 NPBWR1 PCDH20 KCNMB4 NDUFB2 CHKA
ADAMTS15 SNORA17B TPM4 CD83 BSND NT5C NOLC1 TMTC4 RCC1 PRPF4 AGPAT2 RASAL2 DDX31 TLR3 STAU2 NME6 NMD3 TTYH2 C17orf107 GALR1 EMG1 C17orf78 FRMD6 PRP4K LIMCH1
CDK19 NAT8 PMS1 EDNRA HOXD12 IRAK2 FOXI3 MIR34C DNAH9 DDX46 CUX1 TINF2 LZIC KPNA4 HIC1 FAM53A IFIT2 EXOSC1 ADAT2 NHERF4 DOCK4 DYSF SPAG6 LACC1 ADPRM
CACNB3 ELFN1 PLCD1 NHLRC2 FMN2 NKIRAS2 MIR129-2 SPHK2 DHRS4 AMD1 SHANK2 PPM1H MAN1B1 ZNF519 WNT7A ZNF638 PRDM11 HIVEP1 MYO1H MIR129-1 SH2D4A ACSL6 SNTB1 TMEM64 PTPN11
PCOLCE2 NANOG GNAI3 BAK1 PIM2 DLL3 KIF23 MMP16 IQCB1 JPT2 FRAS1 VSTM2L BORCS5 FHOD3 ANKS1B CMTM4 SPATS1 LSS FBXO16 ANGPT1 ITGA10 ATP8B1 BCLAF3 CCDC77 MMP23B
MXD1 TCEANC PCDHGA2 ATG12 NDUFB7 LYZL4 POLRMT CDKN2B TRIB2 EPN2 COL13A1 VEGFC UVSSA CLN5 RAB11A NXPH1 FGF9 TBL2 TMEM59 MSRA PPME1 SGO1 GPX8 ALDH2 CEP20
TRAM1 GTPBP6 MAGIX MICOS13 GALNT9 MIIP DIAPH1 SLC13A5 DCAF6 DNAJC12 CRYBB3 QRFP CHPF ALDH3A2 NAA50 DENND2B ZSWIM5 HSPA12A AMD1P2 RFX7 PPARA TBX6 GPRASP1 TMEM167B JAG2
AMDHD1 CLEC14A MSANTD1 GALT TMEM175 RAB12 APEH COG4 VWA8 UQCC5 THAP6 MROH1 INPP1 CRISP2 DDX18 ERMAP LNX2 SLC7A7 MORC2 METTL17 MACIR L1TD1 ABCA1 ATP2B1 ZBTB7B
NPFFR2 SLC27A4 KCNN2 NHP2 ACOT9 GADL1 ISL1 LPGAT1 RIN1 ZDHHC2 DDB2 ZDHHC7 CREB3L1 HTR1A MICAL2 BBC3 THAP12 FBXO38 MEF2A CHAT MREG CNPPD1 INPP5A PRPH GPBP1L1
PLCL1 TRMT6 SNHG11 AFG3L2 RYBP CAMTA2 CHST12 SARS2 TMEFF2 CDR2 COX6B2 MLH1 CDK20 POP5 PXDN UNC79 PPP1R3C HAS3 PIEZO1 MRPL17 SRGAP2 MAPK1IP1L AARS2 FOSB TNRC6B
ZNHIT2 PYURF EVA1A RDH14 ITPKB ANP32A GDA WASF3 OR2C1 PPP1R15B SDHAF3 FGF16 SCLY SNTG1 G6PD KLHDC10 MIR449B SCLT1 TNRC6C MSL1 SQSTM1 RPL7 TGFBR3 KCNMA1 HAPLN2
ABTB3 SEPTIN8 ACAP3 FAM229A COPS5 MYCN C3orf52 POLQ TMEM238 BOLL MAN2A1 NCF1 C1orf94 WDR18 PIP5K1C RACGAP1 ARHGAP30 LPAR1 FOXC2 LSR FLRT3 TAP2 GFI1B TK1 PRADC1
ELMOD3 LAPTM4B FOXO6 MZT2A ZC3H13 TCF7L2 GRIA3 HMG20A TUBB2A GABPB2 MBD4 HUWE1 PROSER2 GPC6 L3MBTL4 RNF216 ABTB2 PDZRN4 PPM1G DPYSL2 PTHLH GIGYF1 FUT4 AZI2 SLC44A3
IGF1R GIMAP5 MEX3B UBE2F HLA-DQB1 LOXL3 CACNA1H ART1 ORAI3 GRIN3B HIP1 CAMK1D ITGA9 CREG2 LMBRD1 HEATR5A SLC16A6 SLC22A17 ANGEL1 ANKRD35 CFAP58 WHAMM DNM1L CTCF CD300LD
MCIDAS CNTNAP3 AKR1E2 TMEM134 GPAA1 PEAR1 ZNF764 HAPLN4 CLIC1 SF3B3 DNM1 NAT14 HVCN1 EDN1 RNF214 DNAJC14 LYSET ARL4A AFG2B ABCC1 NOC3L PPP2R2A OTX1 MCM9 TM7SF3
WRAP53 PLIN3 SNORA16A HEBP2 CREBZF BBOF1 NAE1 SLF2 ADIPOR1 ZBTB1 SLC35F4 CBX1 TLR2 NUP133 CCT3 YIPF6 GTF3C4 PPOX UNC5A SNHG5 SPAG1 SIMC1 CPNE9 TSEN54 TMEM239
RAD17 ERCC6L EGR2 PLCB3 FABP5 FKRP HECTD3 AK5 NBN RAB11FIP5 MRGBP IBTK ANKRD63 VEPH1 HCRT ATAD5 SPRED2 TMPRSS9 PLD1 GARIN3 HPCA MPZL1 ABRAXAS1 C9orf152 CDS2
ADAMTSL5 THBS1 CXADR FZD2 MED15 SERTAD3 MYH4 MED12L OTUD1 TMEM65 KHDRBS3 OXR1 ADCY8 ZNF629 TESK2 RASGRP1 DIPK1C PDGFRA MYL12A LGALSL FHIP2B ARRDC2 RPP30 CNKSR2 TNFRSF21
PRRG4 COLEC11 SPP1 STX11 NOC4L ADAMTS2 RBFA YBX2 SGSM2 MAP3K11 UPK2 ALAS1 ARMC7 SAMD4A SPATA20 GNG4 VPS54 HOMER1 RTN4R BSX CYC1 PRRX1 CABIN1 BPIFB1 CYB561D1
ANO3 MED13L ZHX2 SRA1 SH2B1 RNASEH2B HNRNPU MIR3065 SMAP1 PARD6G EMILIN2 LNPEP EIF2B3 CPEB2 SLC35B1 SYPL1 DPY19L1 MIR9-1 YAF2 IRAK4 HAL STRN4 ISY1 ENTPD7 IRS4
SIX5 TMEM63C LMTK3 NAA35 RBM48 POLE ERLIN2 CLCN3 HAX1 GRAMD1A HTR3B ZNF281 NKAIN4 FYTTD1 B4GALT4 DCTPP1 C2orf76 ULK2 PGA5 OR2AG2 CEP57 NADK2 STAC ATG4D CACNA1E
METAP1 ITPR2 MARCHF5 ASB16 FAM107B GOLT1A EPM2AIP1 CUL4A PCDHGA10 RPP21 MATN2 JMJD8 MYO5B PRKCH WWTR1 FAM163A PHF24 MTCL2 HTATSF1 SLITRK5 ABI2 FAM3A MYO9B ECHDC2 EIF2S1
FUNDC1 INTS8 PMM1 PINK1 ATP2A2 MRPL38 EPPIN DCPS WRAP73 MAP3K6 HM13 ARL8B EPB41L4B GMFG RAPH1 LRRFIP1 PCDHB11 SCX SPRYD4 CERS5 SMIM8 AMN RAD54L RNF220 NIPAL1
ACCS FAM181A SIRPA BSG ASCL2 ARID3A ZNF251 KBTBD11 RIN3 TOR1AIP1 LSM12 TANC2 LRFN2 DOCK9 TRIM50 TECPR2 STIM1 CFAP210 MAPT ST6GALNAC4 KDM1A TAF5L NRTN KLHL17 GGA1
PPIL3 SENP3 ATP9A MAT2A PTP4A1 HMGN2 RFTN1 CCIN PTPN5 ZFAND3 CADPS RPLP0 EIF3L ABLIM3 LAMTOR2 GPR27 GTF3C6 PCMTD1 STXBP3 SLC12A9 TRAM2 TRPM5 PRDX1 FMNL1 SH3RF1
SLIRP ATG5 RBMXL2 ARHGEF40 PRKAB1 NBEA LPXN CRLS1 OR52N4 CCDC30 CASK CCNB1 PDGFC HNRNPH1 RMND5A MTIF2 ALG10B SLC43A2 FDPS ABCA3 ZNF444 MRGPRE TBC1D24 NCS1 TCAM1P
ADCK1 YTHDC1 PAFAH1B2 PLA2G1B DOCK11 SNRNP70 KHDRBS2 RINL N4BP2L2 NUP98 POGLUT3 NRXN1 NEUROG2 TMEM102 SOX4 LHFPL7 TRAPPC6B SNCAIP FMC1 AP1B1 S100A6 OR6S1 XBP1 PACS1 LTBP1
AKAP8L HTR1B KLK10 TMEM109 HYCC1 STEAP1 PNN FJX1 EIF2B4 ST6GALNAC5 SNX24 FOXS1 DUOXA1 GREB1L TMEM208 PPDPF RAB5IF SIN3A ESPN METTL5 LIG4 CBLN4 HTR5BP NEXN XYLT2
CCDC17 NOG GPR26 IL4R NRN1L TRIAP1 TNFRSF11A DNPEP MCHR1 RTL1 GNAI2 ATG2B C1R CDC42EP3 DNAJC7 DGKH EEIG1 AP5B1 ZNF639 ACACA RPL7L1 MRPL58 TMEM229B ABCC10 PTPRG
GLO1 PCDHGA4 MED20 CHRNA7 PCDH18 RASD1 MARCHF4 XRN1 CYTL1 DSP STK39 PHLDB2 CIAO1 ZFP2 ZNF365 ZBTB25 DAAM1 HDGFL2 CMTM8 IRX6 COPA BTBD17 LRCH1 TMEM60 RPH3A
WDR33 CITED2 HAGH TWF1 ILF2 RAD51D ECHDC1 LIN7B SKIC8 CLEC2D TMEM154 KMT2E PABPC4 TEKT4 NTNG2 COQ2 UBE2Q1 MDH1B ACER2 CCDC107 IRF2BP1 RCAN1 PROM2 EML2 LINGO4
RPS6KA3 MPDU1 PSME3 CDCA2 TXNRD2 SNN REX1BD CD200 KCNV1 INO80D VPS16 SERF2 TMUB2 UCKL1 SETDB2 H6PD TSLIG3C TLE3 TMEM161B SLC4A3 EXOG ATXN3 VPS4A ACTA1 KIF13A
RPS19 CUTC MLXIPL IPPK RCC2 STARD5 VPS35L PFKFB1 H2AZ2 CHPT1 CLCF1 HSD17B14 PPP1R18 AMZ2 HMX3 GDI1 SAR1B IFT140 ARMC8 COA8 PTPN6 CHP1 PHYKPL SRP19 SPINT2
TGFA B3GNT9 CADM2 NPY ING5 MYSM1 WDR81 PSAP PGM3 DNAAF2 DRC5 MAPKBP1 CEBPB ANK2 BLTP2 CRIPT MOB3B E2F1 MON1A ELOVL2 ABCA2 GDF15 SLC6A8 TRIO NKAIN2
CDK2AP2 TADA2B CFAP276 MYOD1 EIF2AK1 SLC2A12 IFT25 CARD10 GOSR1 CNTD1 CDK9 NCOA2 KMT2B VPREB1 SUPT5H AGFG2 TIMELESS TAGLN2 ZC2HC1C CD99L2 WARS2 BCL11B PTCHD4 UNC5B IAH1
MUS81 MRPL23 OAF PM20D2 CRY1 FAAH FBXO33 ASGR1 LGI4 MPND ZNHIT6 PMEPA1 HIF3A SPNS2 SLC9A6 UBE2R2 NIPAL3 RAB34 ITGA3 GABBR1 B3GNT7 SEMA4F PARP16 SMAD3 WNT10B
LMTK1 PCDHB17P RBM43 STAG1 SF3A3 ASF1A SOX6 CCDC177 PKNOX1 RPL23A DNMT3L TFB2M ALOX15B ABHD14A GNAI1 RWDD1 FBN1 UFC1 PAXBP1 ILF3 HOXA11 NTN5 SMTNL2 BNC2 EPN1
MOCS1 RIOK1 CATSPERZ AGPAT3 PHF8 GRHPR RGS7 SCAPER RPL41 PCSK7 PLEKHH1 PLK1 GATAD2A ZNF182 ZSWIM3 DNAJC11 BBS1 TRIP10 MINDY3 HNRNPL NSUN5 ZBP1 CERK XPO6 TRPC3
RIMBP2 EBF2 SDC4 NOA1 SOX12 TRAF4 SLC52A2 CEP55 NUP210 ARFGEF3 TDRP SCG2 FST PPEF2 BASP1 VSTM2B ZBED3 RASSF4 GATA6 VARS2 PCDH15 CNTFR MARCHF11 PEX5 PIGQ
PRDM16 GPR3 ERICH6B ATP8B3 MTDH KLF4 ZDHHC18 WDFY3 STK40 FAM78A NCK2 ADAT1 RIOX2 EFNB2 USP21 GBP3 RNFT1 HSP90AA1 KCNA3 TEAD1 LRCOL1 GSG1L FKBP2 MIEF2 BTBD18
RHOC FAM161A GULP1 MARCKS SLC18A3 RHOF PDCD2L CACNG2 C11orf91 UPF3A BRF1 CTIF MYO5C BCL2L13 PIGG TDP1 PSIP1 CAPRIN1 NOP10 HTRA2 LRRC4B PPFIBP2 AARD SSR4 GOLGA2
ZBTB33 PCNX2 POFUT2 ACCSL SLC35D2 COXFA4L2 SLC22A4 CLDN23 NKX2-8 GON7 FLVCR2 BCL11A CAMK2N1 MIPEP SMPD4 SPICE1 CYB561 FMO4 ANXA5 LINS1 SPMIP4 LRRC15 MIR425 ARHGEF39 FFAR1
PITPNM1 AURKB PBX4 SRP9 DNAL1 CDH7 CHST7 KDM7A NT5C1A SUPT16H ZNF560 KCTD16 EEIG2 ESRP2 ALPL FADS1 TMCC2 DAZAP2 HEG1 AGAP3 SMCO1 CDC42BPA TMCC1 VRK2 EEPD1
TSHZ2 NPL COL11A1 SLC35E4 CACNB2 SLC6A15 FGF11 SLC26A2 MAGEE2 ADNP2 FRA10AC1 KIAA1755 PIGC MARVELD1 MBTD1 PAFAH2 EFEMP2 PRPF40A GRPR FAM171A1 IDH3G OVCA2 MAMLD1 SNORD42A EFR3B
NRBF2 DIPK1A ESYT2 BRWD3 WNT11 NAA60 BOC DTNBP1 TTLL3 BRD9 MMP2 PIMREG TEDC1 POGLUT2 ERP44 C9orf85 PSAT1 TRAPPC13 MTHFD1L PCDHGA7 C12orf57 FAR1 RNF34 GZF1 RALGAPA1
SMPDL3B CPNE8 HDAC10 BCL2L11 GAA TLX3 RGL2 FITM2 FXN ACRBP TMEM9B ETV2 TRANK1 SPDYA TERB1 GPR160 MIR136 WSCD2 L1CAM HSPB9 FGF13 ZNF462 EDAR NUAK1 DOC2B
E2F5 ARL15 WWC2 FANCA CHST11 N4BP1 TRAF3 CFAP96 TMEM240 CIMIP5 UBN1 NUDT16 MED13 ZNF267 SPTY2D1 STK4 CBR3 RNF41 TGFBRAP1 CREB3L2 CEP85 DNAH1 RASA4 ATM YTHDF3
ERFE FIGNL1 NUCB2 HEATR6 PRSS56 GALNT13 C1RL DCXR NUP58 NOL9 ASPH MICU2 CDC25B UCN RNF207 IL12B BCR RADIL UBQLN1 CHD6 ELAC1 BOD1L1 PRSS23 TMEM50B MIR181C
STK32B PLPP3 UQCC4 TSC2 REXO1 METTL25B MAST2 XPO4 PGAM5 ARFIP1 SNX32 TAGLN GNL3 CUX2 CNNM2 TNFSF12 CNKSR3 MSL3B CUEDC1 TRAF5 TAMALIN UTP18 NAGPA PREX1 NFATC1
FBXO43 QDPR B3GNT3 HMGCR ZDHHC16 CASD1 AMFR POU2F3 PRR7 C1orf52 CNTNAP4 PROM1 BOLA2 RNF139 NHS PIGT FAHD1 SH2B3 EMP2 LACTB SYNPO2 MED11 KEAP1 TPD52L2 ARHGEF28
TAF9B LIMK1 MIR7-2 NHLRC3 ELAVL3 DDAH2 TMEM158 FAM133B QRICH1 SRSF5 APPL2 VSIG10 ZNF592 AP3B2 NPAS4 RAP1GAP DNAJB14 TMEM25 ING2 RTBDN ILDR2 NDUFS7 RHBDL3 ZFR2 POC1B
MAZ DPH3 SNCB HIPK3 CIAO3 GDF10 MTARC2 IGFBP5 KLHL15 TNR C2CD3 NRP2 SSH2 WDR89 MYL6 ADAM9 PTPN18 FAM241B VIM TUBB BRD7 TSKU DNAAF1 MYOG CCP110
COPB2 KDM5A COQ10B ZNF598 NPW GDPD5 MRPS28 HNRNPC EHD1 SOX18 CATSPER4 GMEB2 NT5E ABCC5 SBSPON TTC12 CDC50A ZNF346 ZFP90 SPHKAP SEC16A CBX7 STAT6 ZDHHC1 HELZ
KRABD3 DDX23 ARL2 EPHB3 KIRREL1 THAP4 UBTD2 ANGPTL6 CORO1C PTPRT NUDT2 H2AX WRNIP1 C1orf50 GIMAP3P LRRK1 LBH LMF2 MFSD6L PSMD1 SRF PIK3AP1 UBL3 GDPGP1 ESYT1
NSFL1C JADE2 DAPK1 NEK8 DBI LRP11 HAS2 WDR48 IL3RA PTPMT1 EXOC6 BMP1 MN1 ADAMTS19 FXR2 TIRAP KITLG PAX6 C1QTNF12 CCKAR PGAP1 DIS3L CIBAR2 STK3 HAP1
LEPROTL1 NXPH3 IVNS1ABP GPC1 SEPHS2 NR1I2 NPHS1 BCDIN3D ELF1 SNORD42B NPR2 NRM ZNF771 ST3GAL5 SNHG8 ZNF208 TPRKB FADS3 ZNF189 ATOH8 CHGA CAPZA1 RPS15 GPR153 PCDHGB3
RPS14 PTGER2 NSUN4 NCAPD3 CDC27 VPS37A BLTP3A CHST2 MC3R ASB3 CFAP74 INO80 GNG12 PGLS PLRG1 ST8SIA5 STIM2 HUNK TMEM270 RSBN1 SNX11 CORO2B PCDHAC2 SPTBN2 EXO1
CEBPD RHOB SLC39A8 ASAP3 TRMT10A TOMM40L N4BP2 ZNF329 DLX3 AP3M1 TENT5B DCBLD1 CCDC85B SNORD34 ADGRB2 GNAS EIF3I EMX2 PCDHGB7 AP3B1 PRKD1 LRRTM1 TOP3B LDAH SWAP70
SH3BP5 CRK RAPGEFL1 KPTN BTG3 PIANP MPPED2 NSUN7 CDKN2A LRRN3 SLC30A3 ADPGK SLC35D1 CALR EPHB1 DRC11 PER1 MTUS2 ANO10 SOX15 GDF2 DGAT1 TMEM38B HOMEZ NABP2
NOTCH1 SEMA6A PCDHGA11 NCAPG OXSR1 CCDC121 SDF2L1 DUSP6 NPR1 RSPH6A TAF6L ADAMTS20 TMEM87A RGCC BTBD6 FBXO34 FBXL7 CPXM2 OMA1 EPHB2 RRP9 PRMT3 PYROXD1 SYDE2 WDR5
RNF6 COX15 ZMAT3 DLG3 GLIS3 IFT56 MIOS MROH5 CNTN4 LYST PHYHIPL DAP3 MTF2 OXNAD1 UBA2 MRPL37 HOXC10 WBP2 ADCY7 PPP1R10 PPFIA3 ANTKMT ZFP36L1 SCAF8 EHHADH
CALM3 RRBP1 MOGS CA14 CA13 GP1BB P3H2 ISCU ASNS PRRC2A RTL9 TONSL LETM2 BRI3BP CPLX2 NOXO1 ALG5 GRID1 DICER1 QTRT1 TEX264 UST ZMAT1 ITPRIP SENP5
ASB7 SLC35H1 CTSC SYT8 YPEL1 TWIST1 MEGF8 AFAP1L2 PPY CASP3 C9orf78 NIT2 SMIM5 ST6GAL1 ARID2 BMP7 PIM1 AGRN PCDHGB4 GPR83 PFKL TRIB1 IQSEC1 SLC7A2 PTGS2
TRPC4AP RAI2 KLC3 EIF3F RCAN3 CD55 SHROOM4 RNF39 NDN NOL4 AP1G2 SYCE2 CYBRD1 FRMD5 CYSTM1 ENTREP2 ARHGAP9 RXRG FHL3 UCK2 SZRD1 LRRC24 RPS18 GAS2L1 BBS2
ITM2C DLX2 QSOX1 ANKRD34C MAFA NAV1 HAPLN1 PSMD11 MAD2L1 TSR1 DCLK1 CHST3 MICAL3 ZC3H12B RBM14 MAST4 LRRC4C TMEM131L ZFX PTGES3 SPRY1 RAB37 HEMK1 ARHGEF11 CDK13
TMEM138 FZD3 PANK2 PARK7 ELP6 HSD17B6 EEF1A2 CRAMP1 HARS2 TARS3 ACBD4 PEX10 CRTAC1 DDT ACER3 ATAD2 FLT3LG DDX39A MNS1 TMEM260 CSRNP2 OXCT1 SPTSSA ATP5F1C CCDC85A
DESI1 ASB4 CXCL2 ISM1 PLXNA4 DBNL ADCY1 SLC12A5 ANKRD6 NEU1 BMPR2 LPAR3 ITGA4 PGCKA1 MIEF1 COX17 MYO10 UBE4B CD248 CDC5L MRPL34 CACNB1 DENR MYRIP PRR13
FAM227A SUSD6 RNF103 CIDEB CSE1L OARD1 CRYBA2 CDKL2 ERH CHST8 CFL2 LMTK2 INPP5E RUVBL2 GET1 GBA2 YAE1 LRRC7 SYNJ1 FOXQ1 PIPOX DENND4A PPT2 INTS6L REPIN1
RHBG IKBKG TMC8 AMOT DDX20 BMPR1A DUSP5 RNF144A MYF6 ZBTB12 EXOSC8 KLF13 TRMT1 HS3ST1 ETFB GPR108 UBE2D2 UTP3 SPART GNG10 H2AC11 ZNF697 EREG GGT7 H2AZ1
CSF3 DNAI1 RBM46 PREP PARVA KL HYAL3 PHF6 DAB1 LRRC10B COL27A1 ATL3 IL27RA GJA4 RABIF FAM199X AJAP1 POU2F1 ZXDC SQLE BMP2 DTYMK PPP5C NDRG3 ANKMY2
SLC9A4 HDAC1 ATP13A1 MYOZ1 ATOX1 MRGPRF USF3 LVRN FBXO30 LHX1 DHX34 RGS6 H4C11 SNHG12 IGF2BP2 ALOX12 PRPF38B MRPL57 POMC ZBTB7A NSMCE4A LYZL6 MNX1 SBK2 SLC38A1
GLTPD2 POU3F2 MTMR10 H19 VMO1 TTC39B QKI FZD7 ASIC5 CDC6 LRIG1 ADAM17 RALGAPB ORC5 EGLN3 ACTL10 NOP56 CMPK2 DOCK10 GSTM2 ZC3H18 MAB21L2 RNPEPL1 SRM CCDC43
PDE1C CDK5RAP1 HTR1D RMDN1 NKD1 FAM89B RYR1 MGAT5 MANEA EEF2 IL1R2 MIR135B TSPAN6 AGO1 APLF SHCBP1 MAGT1 KCNJ2 ELF4 FAM3C EDARADD PALM2AKAP2 GAREM2 SACK1D GRIA2
RPL12 TIGD2 RUSC2 REV3L CEP152 RASL11A GDE1 MTMR3 HLA-DOA FBXO44 NFKB2 YEATS4 OLFML2A OCEL1 KIFAP3 B4GALT3 CAPN2 TUSC3 DNMT3A NFXL1 ZC3H10 RNU12 B4GALT6 ABR MIA2
PSMD6 PRSS50 CD2BP2 GLIS2 SLC5A5 NONO ADAMTS14 PLXNA2 BTBD16 CDH1 MDP1 ATXN1L PKIG SLC12A2 VKORC1 GNG8 SOX11 RAB32 GALNT17 TSACC ABCC9 TAF15 NUDT19 SCAF4 LRRC10
TNRC18 YME1L1 GIMAP8 ASNSD1 C8orf82 EIF3A UBR5 DNASE1L3 GRAMD1B CNNM4 FGD4 PCYT1A TKFC POLR1D IGSF9 PERP KIF26B NSMAF GEMIN5 AMH CELF5 FIGNL2 HSD3B7 SACK1F NUDT5
MCTP1 GNPTAB CELF4 CDKL5 SURF4 SSTR4 EIF3M PVALB NTF3 PPP1R8 NR1H3 USP42 LAMC3 RXFP2 GLYCTK TP53I11 KCNK13 INHBE P3H4 PDE10A TMEM243 TMOD4 CSK EPHA1 PMM2
ARPC5 RPL26 PLEKHO2 PAK1IP1 WNT9A PDXP ZNF595 AKR7A2 TP53 RAB11FIP4 C6orf118 PCIF1 MYO1C SLC2A1 CPNE2 B3GALNT1 PUS7L SLFN12 SLC48A1 RPP14 SNRPD1 JMJD7 ATP7A DDX3X NR2F2
PAIP1 AP1M2 BLVRA ASF1B COPRS MRPS14 NFS1 TMEM74B SH3GL1 PRAG1 FBP2 NKAIN3 EOMES TLN1 ONECUT3 HINT2 BMPER C15orf40 NOL11 CDC42EP2 ASPNAT BET1L CDC73 RPS29 SLC30A10
DAPK2 DUSP12 EEF1E1 TMPRSS6 TERF2IP CTDSP1 C7orf25 ZNF274 PLXNA1 PGR TPD52L1 CXCL12 SACK1H HEATR3 GRIP1 OOEP PSMG2 CCDC126 ARIH2 CR2 METTL22 TSPAN7 TOX PSMA1 TRIM65
PRRT4 KLHL2 MYOF CRBN TSC1 RAB26 ATXN7L2 ADO WSCD1 LRIG2 METAP1D MIR449A HBP1 SLC7A10 MAP3K4 SAMD1 MECOM SETD7 COPG1 LYSMD2 CCN1 ZFPM1 AAAS CEMIP2 EEF2KMT
EHBP1L1 ATG101 GLIPR2 IDH2 TTLL1 QSER1 PLCD3 RAB4B SUB1 ZFHX2 IMP4 CSTF2 DOK4 AP5S1 TAPBP MIR1199 SLC9A1 HCK HOMER3 FRG1 GPR139 MTUS1 INSRR GSKIP FAM181B
SEPTIN5 USF1 RBM45 SUDS3 MARF1 EHD3 RGP1 HCN3 MARVELD3 LRRC75A ATL1 SFPQ RPL11 PHKG1 SLC4A9 ST6GALNAC3 LRRC66 WFDC11 SLC17A7 MGLL TRAPPC2L ASIC2 MAN2C1 TMEM169 VIPAS39
CD72 NUDT8 POU2AF3 NSMCE3 CACNA1S PRELID1 GPR150 SHF RNF185 SMYD2 CRTAP DRD1 DLX1 ROM1 HSPA8 TMEM92 DPYSL5 PUS7 DOCK5 EIF1AX PRODH2 LY6G6E NCOA7 SLC19A1 ADAM19
HPN C16orf90 DPY19L4 PPP4R2 ZSWIM8 C6orf120 ANKRD9 EPDR1 AMOTL2 ABHD17C PTPN7 SCCPDH MIR24-2 CNBD2 SFMBT1 CLVS2 SHLD2 UFL1 SLC16A3 AUP1 NAT10 FBXL15 SFRP5 RNF215 SYT10
THRB MAP4 DOCK3 CFAP141 KCNA2 MINDY1 CSGALNACT1 YPEL2 ARIH1 KLF16 STT3B FAAP20 DNAJB2 VPS26B TTLL4 LRSAM1 TNS2 PTPRE ACVR2A PITX2 SHROOM2 LPAR2 COX18 SLC35F1 MID1IP1
WWOX UBE3A OPN5 TGFB3 FAIM2 MXRA8 CABP1 TM7SF2 POLR2I TMPPE LRRN1 IGSF10 PNPLA2 SMIM15 ECEL1 THAP7 MEPCE SDAD1 ARC ARMCX4 CNEP1R1 DVL1 PIGF PEX26 HUS1
CTNNA2 ENDOD1 STPG1 GCLM FNTA TECR MC1R TMEM203 TARBP2 HIF1A HYI CNNM3 RAD51B ANP32E TMEM147 LONRF3 HOOK3 NOXA1 PENK POLR3GL GNA13 HDDC3 ZKSCAN1 ATP5MC2 SEC14L2
ZNF526 HLA-E ATP6V0C GDF5 HOXD10 TRIM46 ATCAY C3orf80 TBL1X MIR760 ZNF143 SEMA3C TRIM63 SIAH2 PRKAR2A GABRB1 CCSAP YRDC CSHL1 SHISA6 MEGF10 COL9A2 OSR1 FSD1L MIR432
USP43 UNC5D LRRC8C FBXO47 URAD H2BC13 GCC1 AKTIP C1QL1 CD164 PINLYP ICAM4 TAF3 TNS1 NARS2 MAPK1 SLC25A29 BMF SNTG2 MAP3K15 NACAD RRP1 GEMIN7 SEMA3F PCDHGA9
SLC37A1 PDLIM3 HSD11B2 ZNF687 KCNJ4 IMPDH1 IER2 KPNA6 GSTO2 RCSD1 SPOCK1 CABP2 PRR3 NEO1 ADCK2 ACBD3 ELOVL4 BOLA1 PHF23 SBNO1 TDRD12 VPS36 TNNI2 XRCC2 TIMM22
TMEM151B GATB CPSF1 YARS1 M1AP SREBF2 STK24 USB1 GPR156 LYRM7 NGRN SENP6 CDC42EP4 P2RY6 HLA-DMA BICDL1 SNORD1C MGAT5B TUBA4A ARMC10 SCD5 MOXD1 CHORDC1 FBXO6 CCDC12
WFDC2 MEA1 FAM171B TOPORS ADAMTS16 MTMR12 TRIM9 NUCKS1 CDPF1 STBD1 RPL22 GNAS-AS1 ARHGAP45 NFYB PTCHD1 SH2D5 WFDC9 EPOR KSR2 NF2 FKTN FADS6 GPRASP2 SCPEP1 BAZ1B
ANKRD13B PRKAG1 ANKRD10 PTPRF TIMM8B SKA3 OPRD1 TMEM184B UNC50 NME3 PIGY TYW3 ENDOV NDC80 RBM19 YBEY JUN ARL4C VPS18 BICD2 PLEKHF1 R3HCC1L MRPL50 FDXACB1 RAB29
LURAP1 UCHL3 RSPO2 SLC6A9 FAM228B BCL7A ATP6V0A1 NUDT17 SLC5A6 IGDCC3 CLINT1 NUP93 SLC30A5 PHC1 PDZD9 PBDC1 PMCH FUT7 SLC33A2 SLC25A35 PML PUSL1 THOC1 RBL1 GRM8
CLCN2 SERPINB9 DIABLO CACNG5 LACTBL1 TERT NNAT RNF170 NIPBL HNRNPH3 TXNDC17 VAV2 SH3BP2 FGF19 ORC3 ZNF804A SMG6 BUD13 NRG3 H4C6 FAT4 SASS6 TRMO PPP2R2C TXN2
CDC50B ADRA2A FOXN2 MIR615 CFAP43 EPOP AAMDC LRRTM3 LETMD1 BAZ2A TTC17 C15orf61 C1QTNF1 MPP7 MTTP HMG20B C2CD4C ZCCHC4 ZC3H7B EPC2 COMMD1 TEKT2 RUMY1 ARF6 ACOT2
KMT5A TMOD1 VPS9D1 PLEK2 SERINC5 FUT8 ABHD14B SLC46A3 CCDC73 IFITM3 MTAP IRGM FAM171A2 RAB1B RABL2A PRRC2C PTPN13 ERBB3 RHOT1 NPY1R CALCA UQCC2 COL6A2 ASIC1 LRRC49
CELSR3 CADM1 NWD2 SLC47A2 DPYSL3 PLXND1 GNA14 AGAP2 PIGW MFNG EPS15 SFRP2 TBCC OPRM1 AGO2 MAPK4 OSBPL7 MITF ROBO1 TPBG CFAP97D1 FGFR1 HYLS1 BTG1 PGM5
CDK17 ADAM12 PREPL NOMO1 CNN2 LCORL NAMPT PLEKHA3 TRIM67 BTBD8 INSYN2A KLHDC9 LRP2BP SH2B2 MADCAM1 STOML2 CALHM5 MRPL40 KNTC1 LIN28A CFAP100 TFAP2A MIR210 PSD2 GLS2
GPR4 LIF TMEM198B REEP3 ZDBF2 FAM117B DEAF1 TPH2 TFAP2C PAX9 RNF152 EFHD2 TBC1D21 SS18L1 SLC12A6 MARS1 UBE2I FBXO17 PXN ZNF184 WDR27 BNIP2 GALNT4 SH3KBP1 C5orf63
KHNYN CTSO GFER NAA80 TGFBR2 L3MBTL3 SNAI3 CLVS1 MMP14 DCLRE1A GAPVD1 STK11 MARS2 GADD45A STXBP1 PPP1R12A GBX1 FOSL2 DCLK2 SIRT7 NRBP2 KAZALD1 LLGL1 CHKB MYLK4
PSTK RBM39 ABHD13 CDC7 PCNX1 DPY30 ZC3H15 PTGFR DTD2 PCGF1 H1-10 SLX9 LRRN2 USP27X TAMM41 UCHL5 APBA1 HOOK2 SLC2A3 VPS13B ARID1A H3C1 ACTB ZNF12 PDGFD
CINP TMEM82 SH3BP4 APMAP ATXN7L3B CDK5RAP3 PTGR2 PRSS38 UBALD1 ZFTA WDR37 ADPRHL1 MSGN1 FAN1 MISP C1QL2 SWI5 KBTBD13 ADD2 PTF1A DEF6 SYN3 TCP11 ARMC5 CYB561A3
KLHL7 NOP14 PHKB RPS16 C8orf34 GADD45B MBLAC1 EGR1 PTS FRS2 DNMT3B OSTM1 ACKR3 PPID CD7 USF2 RFX8 NOB1 AVL9 CD82 EP400 GLUD1 CDH4 HMCN1 EIF2B5
DPP9 DNER SNORA24 CNNM1 NOD1 ARRB2 IDUA PCNX4 PXYLP1 PLA2G12A SPINDOC CDK6 DDRGK1 TTLL6 CAND1 FSCN1 DUSP1 EXT1 MINAR1 PCGF2 MLXIP FAM135B PRKCB PRKX DGKZ
KIF17 GANAB KCTD11 AHDC1 PHETA1 KCNK12 CHADL BOLA3 POLR1F TUBGCP6 SLC30A4 CCSER1 MET GTF3C2 KDM3B DCAF7 NTN1 ADHFE1 SCUBE3 SLC16A1 ITPRIPL2 SMC4 ARF3 PPP2CB ADGRB1
G0S2 ACAP2 S100PBP ANTXR1 TXNDC5 SLC44A4 APOA1 F11R NPAT MARCHF9 ACSL4 CELSR1 SCAI B4GALT7 NCEH1 PSMC1 TATDN1 PRMT1 ZNF382 KCNH8 CCDC87 VEGFA DRC12 TRAPPC3 MPP1
THOC7 TESMIN FBXO2 MINDY4 CXCL3 ACVR1B PGAP4 SAMD14 SPC25 SLC1A2 SMPDL3A DUS3L NTRK1 USP47 SNRK RAB33A PRKG1 ANKS1A MIGA2 ICAM2 TRIM69 BARHL2 TM6SF1 WSB2 FIGN
INSM1 CDKL4 BMP3 GPR68 CCNH NME2 NLRX1 RAMP2 DALRD3 CCDC42 OGA DISP2 FBXL22 HES5 HMGN5 COQ7 MIR145 TMPO STIMATE TUT4 ADH5 SLC22A23 RTCA STX3 SNHG7
COX5A CLIC5 DNAI3 RBBP4 C1orf35 PCDHB14 NECTIN2 NRG2 BLOC1S3 URI1 SP5 OPHN1 GJC2 HNRNPDL CXCR4 SLCO2B1 HGH1 NDUFV1 PTCH1 SSR3 MIR5100 GNMT CLDN1 GCSAM CENPC
DNAH7 HS6ST2 SIDT1 NOL4L NACC2 RASGEF1A MB21D2 MEN1 C1orf115 KCND3 ATP5MJ H2AC25 NECAB1 XXYLT1 WDR70 SELENOO RAB33B ALDH16A1 DUSP3 ID4 NFIL3 PCDHAC1 RAPGEF3 TOX4 MRPL44
RAPGEF1 SFXN2 AMN1 MAN2B1 EPAS1 RPL34 LSM5 DBNDD1 VWA2 EBF3 PI4KB RALYL RND2 GPC3 LGR5 PIP5K1B UBR2 KCTD19 EIF1AD RUNDC1 DTX3L ANKRD52 XYLB DUSP15 TMEM186
MAPK8IP3 GRSF1 NEURL2 SLC25A5 NEDD4L SLC16A14 NELL1 KIAA1549 AAMP MIMS2 ITFG1 NKTR NUP50 TNNT3 TMEM121 CBLC CDH13 SRGAP3 MLEC PKN1 ELMO1 ROBO3 LY6G5B SWSAP1 ZNF688
FEN1 CALY FBXL9P NUDT1 ZNRF1 SYT5 LTO1 EPHB6 DEPP1 RAI1 GATAD1 C2orf68 NEDD8 DIO3 NASP FKBP10 MRAP2 CPLANE2 ATPSCKMT
